Organism: Mus musculus
Source: TFLink, small- and large-scale evidence (part 2 of 3)

Targets, continued:
Utp3, Rnf2, Nr1h2, Gtf3c4, Pcdhb20, Aldh3a2, Dtx3l, AI854703, Sos1, Slc10a4-ps, Ank3, Zfp281, Rbm46, Tbce, Cpox, Nagk, Carf, Polg2, Lonrf2, Vps37d, Ddost, Slc44a3, Med9, Fkrp, Cfap46,
Or4c112, Spcs2, Ms4a6c, Dscc1, Usp42, Cotl1, Bet1l, Mcm7, Spdef, R3hdm1, Clic1, Zfp949, Anxa5, A430033K04Rik, Zhx3, Kctd14, Cd44, Mtnd1, Anapc16, Srfbp1, Ankrd17, H2ac23, Eva1c, Agbl3, Csnk1d,
Grtp1, Mtif2, Zpbp, Tvp23b, Izumo1, Adck1, Hook3, Rnf187, Pot1b, Anp32e, Cep95, Nup50, Metrnl, Cyfip1, Hoxa3, Prdx2, Btn1a1, Itgb1bp1, Mff, Rnf227, Crybg3, Rgs18, Stat6, Vegfa, Slc25a34,
Npm1, Bltp3a, Terf2ip, Dact3, Slc68a1, Tsc22d1, Rreb1, Smchd1, P2ry13, Htra2, Myo1g, Drc12, Lcor, Irf9, Osbpl8, Cnnm2, Aco2, Abcc10, Ciz1, Pard3, Phxr2, Grin1, Hipk1, Cox10, Mterf3,
Ighv9-4, Zfp280d, Zfyve21, Mrpl48, Slc39a6, Rcor1, Unc45b, Dnajc25, Stx18, Hirip3, Fhad1, Timm23, Bcan, Rsrc1, Banf1, Sharpin, Lmo1, Icmt, Gusb, Zfp992, Ccdc102a, Klra10, Chchd7, Sanbr, Kdm8,
Lin9, Zfp456, Trappc11, Zfp398, Scamp4, Atxn7, Lgals9, Cpd, Ccr1, Gcg, Asap1, Mical1, Pepf, Tecpr2, Kansl1l, Lias, Dennd4a, Matr3, Clip1, Orai2, Haspin, Cox6a1, Crebzf, Trim14, Or12d13,
Or6a2, Mpc1, Katnb1, D630036H23Rik, Tmem52, Pgap3, Or7g27, Skida1, Nrxn1, Khdrbs1, Cdc123, Zbtb48, Dennd1a, Tle3, Snrnp25, Tlk1, Kcnk10, Tigar, Bahd1, Arl14ep, Trgv4, Disp2, Dnttip2, Cenpu, Fam78a,
Ndufab1, Phlda3, Pigw, Phax, Fzd9, Naf1, Vamp5, Atg10, Mbd2, Ostm1, Apba1, Cfap45, Slc2a4, Slc35b3, Rpl23a, Cebpg, Naglu, Poc1b, Cnpy2, Nupr1, Gemin2, Arvcf, Spring1, Rpe, Gsk3a,
Cc2d1b, Top1, Katnip, Best1, Socs2, Usp17le, Or4q3, Paics, Ccdc62, Dcn, Traf2, Nkapl, Dhx36, Nf1, Cyp2j5, Vmn2r53, Stmn1, Rbp7, Slc25a19, Agtrap, Pabir2, Exosc10, H2-Eb2, Mocs3, Plekho1,
Csrp2, Hmgcr, Eefsec, Mettl18, Dapk2, Cirbp, B3glct, Pdk1, Cars2, Gbp2, 6430550D23Rik, Rps5, Tff3, Ube2d1, Crlf2, Kmt2d, Vmac, Gins2, Ccl7, Tmem179b, Prdm15, Cyth2, Isyna1, Tbl1x, Ror2,
Fbxo6, Greb1l, Lsg1, Or8g32, Abhd16a, Gck, Ifi35, Zmym3, Zfp109, Rpl15, Gtf2h3, Slfn2, Clip2, Pin1, Nup35, Zfp710, Sar1a, Rap1gap2, Ttpal, Ecd, Atg4b, Irak2, Zfp646, Tm9sf4, Arid3b,
Gipc2, Zfp316, Zfp748, Cstf1, Nsun5, Vmn1r73, Ccdc88a, Cetn3, Il4, Dync1i2, Wdr17, Zc3hc1, Cmtr1, Atp6v0e, Smtn, Amd1, Prkcsh, Tubgcp5, Cds2, Naca, Gm12258, Spout1, Sorl1, Clpb, Kif11,
Cdk2ap1, Sdr39u1, Rpp21, Kctd10, Pold2, Prss32, Mrpl58, Mtch1, Kiz, Hspa4, Fstl3, Traf5, Calm1, Hspa9, Tmed6, Swsap1, Nrf1, Eif1ad, Or10a3, Lamp1, Emc6, Clec4a1, Ints10, Zbtb7a, Rpl35a,
Casr, Vmn2r114, Tm4sf5, Polr1e, Aurkb, Prpf38b, Ift20, Nprl3, Taf10, Tulp4, Ptdss2, Klhdc4, Dgkz, Pura, Lrif1, H2-Eb1, Timm8b, Cpap, Bst1, Prkar1a, Zfp212, Hopx, Acap3, Armc6, Irf2bp1,
Lama4, Mrpl20, Swi5, Pbk, Pard6a, Gpatch1, Vmn2r51, Zfp367, Nrarp, Krr1, Relch, Ankrd49, Parp9, Gm527, Anapc11, Rps14, Ermap, Tbx15, Mettl22, Id3, Setd5, Hoxc5, Ighv8-8, Ift56, Rmc1,
Ccr9, Psmd5, Kbtbd6, Dst, Stau1, Rpap3, Lgals8, Galt, Birc2, Pfdn4, Ankrd61, Marchf5, Tmem39b, Hdac5, Cd99l2, Slc13a1, Ndel1, Sgip1, Gm4787, Nr2c1, Ulk1, Tmem265, Myo3b, Brox, Epm2aip1,
Mecp2, Gm9936, Ighv8-12, Gtf2ird2, Rtkn2, Galnt9, Chmp6, Smpdl3a, Atp5mc3, Fstl5, Abhd18, Klf11, Ap1s2, Nab2, Arrdc3, Sptlc1, Ndufv3, Tpi1, Cntd1, Polr3gl, Or2y3, Slc23a4, Gm10308, Manf, Helz,
Or4c10b, Atf7ip, Rps9, Rab29, Dnajc24, Zfp160, Mepce, Txlna, Dhrs7b, Dusp28, Psenen, Ldha, Tlcd1, Ercc4, Fgr, Kctd17, Ifna12, Bend6, Resf1, Bcl2l12, Ikzf2, Naxd, Limk2, Cd68, Mrps15,
Atp6v0a1, Mknk2, Psmd13, Mta3, Nacc2, Gm28047, Igkv6-32, Nfxl1, Map3k2, Sfr1, Rasa2, Chd7, Cyp1a1, Surf1, Wdr70, Hmgn1, Arid5a, Med11, Nfatc2ip, Scn3a, Gtf3c2, Mss51, Ighv1-23, Crlf3, Fam169a,
Eral1, Kif24, Rb1, Mmachc, Papss1, Pclaf, Capzb, Pycard, Lrba, Wbp2, Suds3, Naa15, Ormdl1, Rnf139, Arhgap30, Rigi, Eif3m, Zfp395, Map1lc3b, Cdc25b, Rpl21, Fgd4, Ighv1-47, Abcb10, Prkaa1,
Rrm1, Rpl27rt, Fkbp4, Smim12, Add3, Poc1a, Pfn2, Zfp101, Slc66a3, Stk11, Hnrnpr, Rccd1, Ptprt, Ankrd13d, Abcb6, Casd1, Rnf44, Slc6a20a, Dbp, Pim2, Agps, Tpm3, Fbxo41, Tex48, Rpn1,
Mpeg1, Ago3, Wdr36, Odam, Adnp, Alg11, Xrn2, Zfp472, Parp2, Ginm1, Riox2, Bnip5, Gsk3b, Tnp2, Gpr15, Tnfsf9, Nek6, Cmya5, Tdg, Rtp4, Nexn, Cuedc1, Dlx1, Eif1b, Arpc5,
Ighv7-4, Or5aq1b, Hinfp, Prn, Ccnt1, Dnajc5g, Zfp597, A930003A15Rik, Tor1aip2, Brwd1, Psme3, Serbp1, Eif3l, Aqp11, Ighv3-1, Glt1d1, Fam229b, Abi1, Robo2, Pias1, Zfp740, Mkrn1, Actb, Bms1, Ostc,
G3bp1, Kxd1, Ptpru, Mrs2, Zfp974, Cd14, Septin4, Rusc2, Cep57l1, Tma7, Tmed4, Or2l13, Rhbdd1, Kcnab2, Fgf11, Ranbp1, Arhgap15, Or52e2, Omd, Frmd5, Il1rn, Fkbp3, H60b, Npepl1, Abi2,
Zfp623, Polrmt, Arg2, Adss2, Nebl, Polr3e, Mapk8ip3, Pgbd1, Coa8, Tubb6, Map3k8, Ift46, App, H2ac6, Ptma, Mitf, Maneal, Lrrcc1, Zc2hc1a, Tubgcp6, Spdye4a, Brcc3, Exoc1, Ticam2, Epb41,
Acin1, Smim26, Tmem218, Nfya, Mtg1, Cpeb3, Ccng2, Trmt6, Tox4, Or5p6, Mfn2, Zcchc4, Efl1, Scaf1, Sirpd, Secisbp2l, Ccz1, Itga9, Gstk1, Nr2f6, Epb41l4b, Rtel1, Ppm1d, Letmd1, Whamm,
F8, Gemin6, Gpr155, Slc35a5, Slamf7, Sdhd, Uckl1, Slc25a38, 4930544D05Rik, Cdk11b, Tmed10, Stk11ip, Atp8b4, Zfp661, Fut4, Zfp473, Arhgef15, Stk31, Mdp1, Bin2, Mphosph10, Zfp871, Gnpnat1, Patj, Elac2,
Fdx1, Iglj2, Dipk1b, Bcat2, Vegfb, Gtf2a1, Derl2, Lynx1, Cpsf6, Vamp2, Avl9, Zbtb45, Ank2, Otx1, Brd9, Champ1, Mrpl51, Tnip2, E2f8, Tbc1d9, Psd3, Bola3, Eva1b, Zfp868, Zfp879,
Cr1l, Klhl18, Gbp7, Armh3, Tssc4, Nudt9, Hexd, Smarca5, Bbs7, Ndufs5, Zyx, Fam3c, Hnrnph1, Trav2, Rpl6, Fscn1, Esrra, Pknox1, Cfap69, Cpsf4, Ighj4, Ndufb4, Map9, Tmx4, Dcps,
Prrc2a, Mapkbp1, Ugp2, F9, Tsacc, Ppp2r2d, P2ry6, Abi3, Pbx1, Mms22l, Ccdc121rt3, Mtmr6, Irf5, Nlk, Gm9903, Cox7a2l, Ccdc146, Glud1, Fancd2, Snrpa, Adgra3, Mier3, Arfgef2, Rab12, Or5p51,
Kmt5c, Tm4sf20, H2bc27, Chchd1, Vmn1r8, Lrtm3, Erbb2, Sptlc2, Bnip2, Or51v14, Pdia5, Pcdhga2, Micos10, Blm, Sulf1, Rnf157, Tcf19, Gemin4, Ip6k1, Inhca, Bivm, Ap3b1, Fam222b, Yars2, Ogfrl1,
Pcyt1b, Irf8, Gm10642, Rara, Mutyh, Igkv1-35, Itgb4, Nsmce3, Efnb2, Tedc1, Cort, Adprh, Eef1a1, Polr1c, Prps1l3, Mtif3, Serinc5, Or4k35, Dmrta2, Mcm6, Ctnnal1, Adipor1, Rpl11, Btbd2, Knop1,
Vps33b, Dvl2, Srebf2, Atxn7l2, Fam90a1b, Cdc42bpa, Alpk1, Uevld, Rps19, Nme7, Cenps, Cobll1, Coro2a, Gm17332, Slc60a1, Tomm20l, Snx27, Mrpl1, Pdia3, Pcyt2, Gins4, Rnf183, Dnph1, Ighv1-59, Ccr10,
Rras, Ube2g2, Klf3, Atp9b, Rnf150, Mtco2, Keap1, Zfp341, Pik3c2b, Rcc2, Sppl3, Capn1, D630044L22Rik, Abcf1, Gm21985, Stat5a, Chpf2, Apip, H2-Ab1, Pax6, Pjvk, Ntn3, Mcm3ap, Acsl1, Cmc2,
Arhgef10l, Slc22a15, Zcwpw1, Dffb, Uqcrfs1, Stk10, Nek11, Srp9, Rabep1, Arrdc2, Tagln2, C1qtnf1, Zfp750, Ripk2, Tomm70a, Tnfaip3, Gna12, Hpgds, Or5w12, Rnf26, Capn5, Mrpl54, Pkm, Zbtb21, Parp14,
Hdac1, Hnrnpab, Or4c110, Ndufv2, Cyrib, Myo19, Batf2, Zfp563, Fgfr1op2, Lamtor1, Ppil3, Hsp90ab1, Rtraf, Smc2, Eif4a2, Mrpl30, Atp2c2, Mt1, Rps18, Gemin5, Nt5c, Fam171b, Mmp28, Casp2, Slc35a1,
Sbp, Thrap3, Aebp1, Syn1, Pnisr, Slc30a2, Ctdnep1, Hemk1, Unk, Pcp4, Tmem120a, Fasn, Gosr2, Dr1, Dhx15, Or4c58, Tmem9, Syt2, 2610021A01Rik, Erg28, Gm20671, Il12rb2, Cpm, Stx16, Ipo8,
Lzic, Lrrn3, Pdss1, Tpt1, Lamtor5, Klhl41, Scand1, Mettl28, Marveld2, Pggt1b, Slc7a2, Tsn, Anapc4, Sco2, Pdcl, Timd2, Ighv6-7, Kctd12, Fam174c, Tm9sf3, Wdr3, Rdh13, Pola1, Acot6, Ston1,
Col28a1, Slamf1, Lbr, Ewsr1, Hepacam2, Spef2, Efemp2, Zfp58, Lrrfip2, Egln1, Stam2, Dhx33, Kdm1b, Pdcd7, Bckdha, Phkb, Kif18b, Pald1, Ktn1, Exo1, Akap13, Dcaf17, Ube2o, Kcnc1, Mto1,
Lpar6, Lactb, Pstpip2, Drc10, Plekhj1, Psg16, Miga1, Trim7, Sptbn1, Hspa14, Ppm1k, Ttn, Itgam, Hr, Gapdh, Upf3a, Frat1, Alkbh6, Mettl6, Emc2, Uba52, Lrrc56, Glrx3, Fry, Pon2,
Dnaaf10, Itgav, Herc2, Cdk6, Golt1b, Flrt3, Prrc2b, Klf7, Msn, Rbm25, Zcchc2, Glmn, Zfp329, Asxl2, Srebf1, Mark2, Epb41l2, Fra10ac1, Slc12a6, Entpd7, Vwa8, Lingo1, Pramel12, Hsd17b12, Ccdc117,
Fgf9, Or8k21, Hcfc2, A830031A19Rik, Tlcd4, Ptpa, Lrrc15, Ighv1-63, Ppm1m, Corin, Rtn3, Vrk2, Acadl, Zbtb38, Mthfsl, Ten1, Larp1b, Slc35f5, Pabpc1, Rcc1, Ddx18, Mob1b, Pak4, Prdx1, Pigu,
Vps39, Ext2, Lypla2, Atad5, Nsd3, Pde4d, Opn3, Bsg, Clcn2, Rundc3a, Thsd7a, Xpc, Purb, Or9k2, Bsnd, Samhd1, Zfp414, Ikbip, Tmem203, Cpeb2, Atcay, Rcor2, Tm6sf2, Tma16, Pdlim5,
Nfkbib, Ighv5-16, Zfp607b, Alg13, Sh3bp1, Mef2a, Arhgef1, Txnrd1, Hira, Furin, Ighv6-3, Dync2h1, Thap7, Ppm1g, Enpep, Kcnk5, Ndfip2, St3gal6, Samd1, Rbm42, Ralgapb, Itga4, Ube2f, Lpo, Rhobtb1,
St6galnac6, Cyb5r1, Adam17, Dcun1d5, Mcemp1, Inpp5f, Txnl4b, Kctd3, Gtf2f1, Mob3a, B4galt1, Eps15, Prr14, Lrp12, Rpusd2, Cdk2ap2, Hif1an, Lta4h, Cutc, Camta1, Rplp2, Zfp839, Siah1b, Fgfr4, Snx17,
Myl6b, Tpmt, Hagh, Ndrg2, Uqcc6, Nmt1, Shc4, Supt4a, Ccdc91, Ighv2-5, Wrap73, Pak1ip1, Fzd3, Pcsk7, Sdf4, Trim24, Ttc28, Dnajc12, Tex9, Gtf3c1, Otos, Septin10, Nsmaf, Gng5, Erp29,
Fbxo10, Tmem202, Or2a12, Ociad2, Polm, Prorp, Dnaaf2, Gabpb2, Tent4b, Dhrs7, Zbtb44, Asf1b, Dusp12, Zkscan17, Isg15, Rpusd1, Scrt1, Foxb2, Tmem17, Fam178b, Gstz1, Manbal, Hectd2, Gml2, Scn9a,
Pum3, Map10, Smc4, Etv5, Nus1, Ighv1-18, Cfap97, Dpp8, Exosc4, Tas1r3, Septin1, Ppil6, Stard7, Clec2g, Plek, Zscan29, Sec24c, Nop14, Laptm5, Cnih4, Sec11a, Wbp11, Tmem116, Cep89, Vmn1r11,
Tfam, Tpst1, Mrpl34, Zmym6, Sdr42e1, Hacd2, Abhd6, Cdc73, Zc3h14, Pold3, Tti1, Chmp1b2, Napg, Eif4h, Ube3b, Arsi, Atp5mf, Amtn, Fbxl17, Wdfy1, Rpl32, Ints12, Fubp3, Ankrd35, Zc3h12a,
Tram2, Ubap2l, Ccdc148, Dyrk1a, Erbin, Zmym4, Emid1, Aqr, Fbxo17, Wdr25, Pacsin2, Tap1, Mis18a, Yipf6, Nup214, Atp5mk, Pik3r1, Vdac1, Ankrd52, Fbxo33, Ggct, Csgalnact2, Emsy, Cables2, Serinc1,
Dnajb14, Rab5if, Kif3b, Auh, Cdk4, Mob3b, E2f2, Elp4, Slc50a1, Krtap2-22, Igkv8-21, Hspbap1, Gm37988, Rbm20, Aurka, Dffa, Rgs19, Ggact, Slc7a6os, Lrrk1, Fxr1, Abca17, Dhx35, Ankrd10, Lig3,
Ankrd13c, Flcn, Poglut1, Nxt1, Copz1, Efcab7, Uso1, Dna2, Gm20479, Wdr90, Gart, Spock2, 2610008E11Rik, Rps8, Ighmbp2, Cma1, Ptpn23, Tert, Slfn14, Zfp410, Dap3, Maco1, Slco1a1, Cd274, Bag5,
Pla2g4c, Acbd4, Xpo1, Gabra2, Acvr2a, Ccdc180, Dnajc9, Or7g25, Znhit3, Josd1, Snrpd3, Kifc1, Eny2, Opa1, Terf1, Ighv3-8, Spmip7, Celf2, Kpna1, Fbl, Depdc5, Ddx6, Herpud2, Mien1, Phip,
Mad2l2, Gpx4, H2-M3, Pgam1, Rep15, Hspg2, Pitpnb, Actg1, Sec62, Rabep2, Jade2, Gmps, A330017A19Rik, Ripor1, Ctc1, Rwdd4a, Dcaf6, Imp3, Trav3-3, Exoc5, Gm20441, Gcm1, Gpatch8, Mlxipl, Miip,
Jup, St7, Mif4gd, Cwc22, Ifnk, Nrip1, Fnbp1l, Maskbp3, Gpr108, Adad1, Ammecr1l, Asb1, Igkj1, Samd15, Wdtc1, Fhip1a, Tmco4, Bcl2l11, Scly, Vps29, Izumo4, Alas1, Mdfic, Gimap9, Rad50,
Sipa1, Cul3, Chchd3, Ighg2c, Ublcp1, Ftsj1, Ovol2, Timeless, Rps26, Lrwd1, Arhgap8, Barhl1, Trmt112, Nox1, Nln, Mettl2, Myzap, Igf2r, Nxpe3, Zfp764, Tigit, Samsn1, Nts, Hmbs, Igkv3-9,
Tardbp, Rpp14, Lrrc8c, Clcc1, Tox2, Vmn1r184, Adipor2, Fbxw7, Ovca2, Ighv1-80, Cep41, Uap1l1, Dusp14, Slc15a4, Ighe, Spred1, Gjc1, Trappc3, Dusp23, Slc38a1, Atp5f1c, Csrnp2, Pou2f1, Fam199x, Zfp148,
Tnfrsf13b, Kat2b, Rnf8, Cd72, Pik3r3, Nup133, L3mbtl2, Zfp397, Tnfrsf10b, Olig1, Rnf214, Dynlrb2, Med24, Agbl5, Dcdc2b, Plekhm3, Traf7, Rmp64, Gpr135, Fam219b, A630095N17Rik, Plin3, Arid3c, Rimklb, Gm20403,
Slc15a2, Borcs7, Cops5, Celf1, Niban2, Shank1, Fpgt, Ubc, Xpo4, Nek5, Sgta, Ptf1a, Gkap1, Zfp952, Ccrl2, Babam2, Idnk, Kcnip4, Gstt3, Timm44, Slc25a31, Taf6l, Slc35a4, Atg2b, Ighv6-6,
Mroh5, Cdk5rap3, Ttc4, Zfp687, Or51t4, Ripor2, Sqle, Ffar3, Rabac1, Lsm11, Klrk1, Cep295, Dnajb9, Fh1, Or4p19, Btla, Atoh8, Gar1, Mphosph9, Cc2d1a, Lmf1, Adam15, Gga2, Luc7l3, Sf3b4,
Agl, Smarcc2, Sem1, Gm29609, Col11a2, Rhpn1, Tnfrsf18, Kifc2, Lamtor2, Nampt, Rheb, Itpr2, Coro1a, Ppp1r16b, Arhgef11, Ctbp1, Nphp4, Ankrd13a, Trabd2b, Cdc25a, Tspan6, Wdr12, Zfp606, Myl4, Pex3,
Cyb5r3, Rsu1, Rimkla, Cdc42ep2, Pigm, Ighv8-2, Rnf166, Ahrr, Gatd3a, Pdzk1ip1, Glt28d2, Tmem220, H1f6, Mbd4, Rmi1, Csf2rb, Irs1, Ms4a4b, Slc39a3, Satb1, Pno1, Ppp1r14b, Gm16968, Jpt1, Gadd45gip1,
Spock1, Timm17a, Il10rb, Smim33, Btrc, Mtnd2, Sec16a, Ilk, Angpt2, Zfp217, Ppil2, Or5k8, Adam4, Mab21l2, Zscan25, Tmem71, Morf4l2, Prkce, Eif2b4, Dlgap3, Cenpm, Ccdc47, Gab3, Fbxo25, Slc35d2,
Srek1, Snx29, Larp4b, Slc39a10, Nolc1, Csf2ra, Cntln, Eeig1, H2ac15, Rcsd1, Zswim5, Mettl25, Acsf3, Tpp2, Efcab14, Macrod2, Pip4p1, Cryz, Tex101, Jcad, Map4k3, Igkv4-59, Stip1, Nr2f1, St3gal3,
Speg, 4933409G03Rik, Sf3a3, Psmg1, Ogfod2, Suclg2, Stx6, Dnai3, Rabggta, N4bp2, Brms1, Intu, Rassf7, Pbx3, Ufc1, Litaf, Etaa1, Ssb, Akap11, Ube2r2, St8sia4, Pigk, Klhdc9, Slc25a13, Cenpa,
Atg3, Ran, Ighv1-16, Cbfa2t2, Or1j11, Aldh1a3, Rad51d, Adam11, Carmil3, Mtfmt, Dnajb1, Ift74, Pdia4, Wars1, Fuz, Prss36, Fbrsl1, Lrp6, Or8g24, Ntrk1, Pkd1, Dap, Tstd3, Hspbp1, Tmem53,
Nrxn2, Ramacl, Ssr1, Ipo11, Gdpd1, Psmb5, Trub2, Pomt1, Rarg, Med21, Rnf7, Igkv11-125, Hmox1, Mettl26, Irak1bp1, Kcnip3, Flt3l, Nfkbiz, Taf15, Ly6g6d, Rplp0, Myo18a, Gm28308, Atxn7l3, Dnajc27,
Agbl4, Pcdhga7, Cacybp, Ppcs, Dhx34, Cog8, Usp34, Afg1l, Zfp658, B4galt3, Gstp1, Derl1, S100a3, Ccdc163, Ldlrap1, Adcyap1, Whr1, Sri, Cltc, Rad51b, St7l, B4galnt2, Pcid2, Ptcd2, Nmnat1,
Pdgfra, Tlcd2, Unkl, Mpzl3, Slc12a5, Mucl2, Esyt2, Lcmt2, Ndst3, Zfp553, Tjp3, Ghdc, Ccdc202, Faap100, Wdr35, Npr1, Cpxm1, Mettl16, Or9e1, Zbtb40, Thap2, Mospd3, Usp8, Icam5, Ccdc15,
Rida, Or12d14-ps1, Mink1, Dusp15, Kcnk13, Cbln1, Kat7, Strip1, Galns, Eogt, Zfp768, Ndrg4, Dennd6b, Coq5, Csrp1, Rpl17, Ppm1n, Cand1, Rffl, Ly6e, Elovl4, Polr3a, Eif6, Elmo2, Mis12,
Mblac2, Clta, Srgap1, Cisd2, Tigd2, Coxfa4l3, Nckap1l, Stradb, Zfp712, Snw1, Emc9, Nelfcd, Kcnk7, Birc6, Phf20, Dlg3, Abhd11, Ap1g1, Zscan26, Nudt1, Cep76, Cfap53, Clasp1, Klc2, Hoxa9,
Rbpms, Dhcr7, Fgf1, Ptp4a1, Ssr3, Arpp21, Med14, Arfgap3, Ppat, Pik3cb, Gm5447, Bmpr1b, H2ac11, Ptcd1, Garnl3, Tnfrsf26, Dmxl2, Fam8a1, St6gal1, Mblac1, Marchf1, Dynll1, Or1e21, Usp14, Wac,
Cr2, Xrcc6, Hint3, Tbrg1, Garin5a, Txnl4a, Rnpc3, Ccar1, Pgpep1, Pea15a, Dclk1, Enkd1, Cyria, Atpsckmt, Prep, Proser2, Fmn2, Arpc2, Ncf4, Sppl2b, H2-T5, Cd80, Lat2, Peak1, Yju2b,
Hc, Rab5c, Ufsp2, Hectd3, Braf, Zfp518a, Arhgap31, Armc5, Emc4, Agpat1, Taf11, P3h3, Slc1a4, Dctpp1, Scpppq1, Ankrd50, Wnt5b, Helb, Drc2, Wtip, Tmcc3, Slc39a7, Hook1, Zfp784, Adam32,
Atf5, Comtd1, Pln, Mnt, Irf1, Smpd5, Ankrd53, Lrrc3b, Exoc8, Spata6l, Gigyf1, Rsrc2, Gtf3c5, Spo11, Atxn7l3b, Abl1, Sowaha, Cmip, Emc3, Ccnq, Neurl3, Adprs, Hmgxb3, Ccl2, Gm26566,
Ywhae, Pip5k1a, Rab3il1, Cdk5, Gap43, Atp2b4, Zc3h12c, Alg12, Ighm, Cybc1, Crkl, Prmt7, Mrpl28, Gm5475, Cops4, Ifit1bl2, Vps41, Acad9, Cspp1, Eno2, Tpr, Cdk9, Pla2g10, Snx19, Natd1,
Rnf115, Slc66a1, Ncbp3, Sh2b2, Arpc5l, Slc45a3, Psmd7, Zmat5, Zfp57, Rmi2, Slc47a2, Tnrc18, Sp1, Ncmap, R3hdm2, Fam110a, Rab1b, Cwc27, Chrnb1, Fig4, Pcp4l1, Ap1g2, Mogat1, Ankhd1, Shld2,
Eif2b3, Mrpl4, Uqcc1, Septin9, Skp1, Kansl3, Rrp1, Dido1, Ccnl1, Akap9, Lamtor4, Xpa, Dnase1l3, Lyar, Rbm4b, Cdiptos, Cramp1, Ighv1-26, D930020B18Rik, Sin3a, Il33, Vmn1r214, Rps7, Ighv1-13, Eif4g2,
Flacc1, Etnk1, Abhd5, Slf1, Slc30a5, Gfpt2, Arg1, Lactb2, Oxct2b, Zbtb5, Pafah1b3, Lsm14a, Igkv1-133, Arl8a, Pnpo, Septin11, Sardh, Slc7a1, Mogs, Psma7, Zfp655, Ahcyl2, Cfap251, Atosb, Svs6,
Lin52, Gmeb2, Rnaseh2a, G2e3, Man2a2, Scml4, Rpl10a, Nsd2, Cnga3, Gdpd5, Crisp4, Exosc5, Psmf1, Sntg1, Macf1, Nceh1, Phtf1, Nedd1, Fam227a, Fzd4, Vmn1r80, Casz1, Igkv1-131, Inpp5e, Dlx2,
Chuk, Nadk, Vwa1, Ms4a7, Mars2, Ccnd1, Fam185a, Acbd6, Grap, Tomm34, Rwdd2b, Bmp2, Chsy3, Ppp1r21, Aff4, Emc1, Tmem9b, Abr, Slamf6, Defb26, Gpatch2, Pitpnm1, S100a14, Vars1, Gtse1,
1700064H15Rik, Zfp942, Msi1, Or5ac15, Znrf3, Rasal1, Rxrb, Trbv21, Slc9d1, Aig1, N4bp2l1, Rnpepl1, Galnt1, Cyth1, Acer2, Styxl1, Lipe, Dnaja3, Ppp1r11, Ddx19b, Flot1, Tgif1, Sdhb, Tmem33, Lipa,
Slc6a17, Bax, Ppp3ca, Cgnl1, Grm8, Rapgef6, Nucb1, Zfp39, Plk2, Hnrnph3, Arhgap1, Tyw1, Cacna1c, Bnip1, Tmed9, Zfp746, Traf6, Phf14, Rpgrip1, Pcdha10, Spata13, Prkar2b, Cstf2t, Gps1, Dbf4,
Rab37, Timcc, Ankrd44, Exosc2, Rab33b, Mrps2, Eya3, Nherf2, Ckap2l, Or51i2, Cxcr4, Hoxa4, Mrpl24, Pnma8a, Dolpp1, Skint8, Ythdc2, Tomm40, Gm28041, Pde1c, Kmt2e, Get3, Ppa2, Smdt1, Lix1l,
Lyrm4, Zfp12, Tmem165, Hsf2bp, Zfp667, Vmn1r78, Clpp, Taf6, Acy1, Tasp1, Nupr2, Tlr1, Sh3gl3, Zfp273, Akr1c21, Kri1, Ctr9, Srd5a1, Esco2, Cp, Arhgef2, Tkt, Mettl14, Clca4b, Bap1,
Ppp4r3b, Rfx1, Pla2g4b, Ighv15-2, Rpl4, C030005K15Rik, Tmem222, Nol12, Zbtb46, Ranbp2, Nedd9, Pdcd5, Wdr81, Slc25a16, Iqck, Spink5, Rad54l2, Ighv1-84, Bcl2l2, Vcan, Kif26a, Cenpl, Mtmr12, Prlr, Tmem237,
Ltn1, Plcg1, Cep126, Impa2, Mrpl2, Cmah, Nup88, Smarcal1, Cnbp, Uqcrh, Cdca2, Naa38, Cspg5, Rilp, Glmp, Ampd3, Limch1, Sds, Dynlrb1, Plac8, Fbxl19, Usp5, Ndc80, Fam193b, Gle1,
Raly, Alg9, Ubr2, Polh, Ap5z1, Enoph1, Ptk2b, Rnf4, Igsf9, Zfp263, Ydjc, Utp6, Dbil5, Strap, Mlec, Tgfbr1, Hdhd5, Srm, Dhx57, Sf3b2, Or6c76b, Naaa, Nudt18, Itpr3, Uqcc5,
Eloa, Rfesd, Vgf, Gpam, Rhot1, Hp1bp3, Amdhd1, Kctd15, Wdr6, Abhd17c, Tmcc2, Ptprc, Flywch2, Cip2a, Scmh1, Mthfd2l, Tepsin, Timmdc1, Capn10, Cfap91, Chrna3, Dkc1, Tchh, Cacna1a, Evi5,
1810062G17Rik, Prpf40b, Hmga1, Sgsm3, Pmvk, Cblc, Ampd2, Tatdn2, Uchl5, Mns1, Rpl27a, Lrch4, Inpp5k, Cog4, Nomo1, Wwox, Abraxas2, Vdac2, Gm37240, Gsto1, Rab43, Plekhg5, Rabepk, Ccdc13, Trim23,
Sptan1, Tbc1d13, Wnt3, Zfp383, Alkbh1, Ercc8, Extl3, Slc68a2, Alkbh4, Cyb561d1, R3hcc1l, Gtf2ird1, Ubqln3, Zfp74, Tspoap1, Gm20521, Mrps30, Slirp, Kars1, Ghr, Ttll1, Aph1b, Gm26938, Ache, Psmd9,
Fam81a, Fkbp14, 1700086D15Rik, Mmab, Lmnb1, Ier5, Cnnm4, Clns1a, Dut, Lats2, Ifit1bl1, Tor3a, Mtmr1, Mageh1, Laptm4a, Ost4, Prkag2, Cfap206, Ccnl2, Cab39, Osbpl3, Etfdh, Caprin2, Synj2, Lrrc75a,
Ppm1e, Mcm8, Pelo, Arhgap9, Adgrg5, Hdlbp, Bbx, Gm10999, Kif1c, Adra2b, Zfp106, Vmp1, Mslnl, Gtf2b, Cep72, Mkln1, Pex7, Fgl2, Use1, Sft2d2, Aup1, Pag1, Cdc7, Mvd, Dpy19l1,
Tmbim4, Slu7, Spred2, Sbds, Thumpd1, Palmd, Zpbp2, Pacsin1, Sncb, Mfng, 4930558K02Rik, Prpf38a, Snrnp70, Pdxp, Slc27a2, Lhx4, Cwc25, Clec18a, Tfeb, Mbtps2, Plau, Ttc13, Nedd8, Mrpl10, Cmtm6,
Phyhip, Catspere2, Morc3, Trim46, Ankrd24, Podxl2, Amfr, Tmem143, Ly6a, Rps6, Degs1, Itpk1, BC051142, Pibf1, Sec61b, Hras, Brdt, Gm20661, Slx4ip, Ubxn2b, Tubg1, Sra1, Bloc1s6, Adam29, Mfap1b,
Sema6d, Hax1, Cep164, E130114P18Rik, Cep135, Plcxd2, Wnt11, H2bc14, Rbm12b1, Slc12a9, Tnfrsf23, Dimt1, Npc1, Ercc2, Ilf2, Tacstd2, E4f1, 4932414N04Rik, Snrpb2, Irf2bp2, Smc1a, Sergef, Atp2a2, Ube2c, Cspg4b,
Grcc10, Prr33, Ttc14, Ndufa12, Or2n1d, Slc25a12, Kras, Ube2m, Ak4, Serpinb9, Pidd1, Dnaaf4, Bcl9, Tmem198, Parl, Exd1, Rpl26, Ccdc92, Txlng, Traj49, Adgre4, Ighv1-53, Gnl1, Xrcc2, Ssh2,
Pign, Tnfrsf21, Ctnna1, Gtpbp6, Pecam1, Rab23, Osbp, Grip1, Cactin, Smn1, Gtf3a, Lnpep, Rgp1, Cep97, Lmtk3, Cnih1, Enpp3, Erap1, Lrrc25, Hmg20a, Cnot6l, Ifnar1, Ints14, Borcs5, Smndc1,
Rfc3, Abcb1a, Cklf, Tssk6, Rbm11, Ighv1-22, Arfip2, Donson, Nopchap1, Prr7, Fam53b, Arfgap2, Tmem120b, Tmem242, Mau2, Aplf, Pak2, Mib2, Or5w13, Glul, Fcrl6, Trmo, Ube4a, Tigd5, Trbv23,
Hbp1, Ankle1, Macrod1, Vmn1r19, C1rl, 5430401F13Rik, Aatk, Cd200r1, Igkv3-7, Plpp1, Abcf3, Abca1, Sec24a, Ccdc85b, Slc9a1, Stx12, Fggy, Tbx6, Il20rb, Dpp3, Chka, Ccdc34, Zrsr2, Gaa, Mxd4,
Slc24a4, Dusp3, Plcd3, Apba3, Sumo3, Drg2, Vps33a, Mycbp2, Crls1, Gm17268, Csde1, Calm3, Ncf1, Cd24a, Cd38, Bcl10, Ahdc1, Sumf1, Crtc3, Myl12a, Arl5b, Gdf9, Iqsec1, Or6c6, Tomm5,
Hsdl2, Fads2, Med17, Clint1, Prr5, Tnfrsf13c, Med28, Drc3, Ralgds, Eif4enif1, Etfbkmt, Cdh7, Or2ag12, Rbx1, Mcph1, F3, Bmp2k, Ctnnd1, Bdp1, Aen, Fryl, Rps6kc1, Tceal1, Fli1, Jrk,
Ccnc, Gpr107, Pank1, Ndufb6, Chd1l, Senp3, Lrrc49, Arfgef1, Snapin, Tcp11l1, Atp6v1a, Homer1, Kansl1, Eif4g3, Hace1, Mapk9, Ap1m1, Sgk3, Arhgap29, Mrpl55, Aldh1b1, Magohb, Pcnx3, Ccdc33, Coq4,
Ndufaf3, Phf13, Sec13, Gcdh, Polr2h, Lsm1, Dpp7, H2-Oa, Mtres1, Psen1, Cyp2s1, Igkj4, Vps8, Mrps33, Vwa5b1, Or2k2, Rassf4, Entr1, H2az2, Serpina3m, Tdrd7, Cdkn2a, Stxbp1, Tsen15, Sass6,
Syne2, Wfdc2, Ccdc174, Zc3h15, Soat1, Zfp11, Plk3, Eif3h, Dctn6, Gla, Med7, Ptprd, Tdp1, Aif1, Mt-Cyb, Edf1, Prg3, Rps12, Tor1aip1, Osbpl6, Nfix, Ak9, Nkiras2, Cxxc1, Slc20a2,
Ruvbl2, Lrrc18, Anapc15, Akirin1, Plagl2, Poglut2, Fance, Igkv2-112, Dusp11, Rpl22l1, Cd22, Mrpl43, Ly6g6c, Canx, Or14j6, Ctdspl, Adgrl1, Gem, Tradd, Tnrc6c, Gnai2, Batf3, Npdc1, Casp4, Aff1,
Ttc21a, Insig2, Mgat4a, Bod1l, Btf3l4, Fermt1, Trmt1l, Osbpl9, Pter, Sdha, Dync1h1, Mrps21, Sdad1, Man2b2, Aurkaip1, Dhrs1, Mrps16, Asb7, Arhgap21, Ttc21b, Macir, Nosip, Stx4a, Ppp2r5a, Rnf135,
Adh5, Oxr1, Trmt13, Fbxl5, Pkp4, Oxa1l, Shmt1, Guf1, Shoc2, Fem1b, Mcur1, Per3, Map3k4, Kbtbd2, Otud3, Ggt1, Ppp1cc, Itgb2l, Cul4a, Tmem62, Actr1a, Wdr55, Or10j3b, Pacs2, Ypel1,
Wdpcp, Txnl1, Zbtb18, Dynlt5, Morn4, Zfp583, Slc25a36, Mbnl1, Prelp, Ccdc40, Ube2v1, Dtx2, Iglc3, Slc35d1, Zfp608, Usp24, Ahcyl1, Tyw2, Atp6v1d, Enah, Nop2, Meis2, Fdxr, Suox, Alg5,
Tnfrsf12a, Otud7b, Spns2, Cpsf1, Fntb, H3c1, Ubb, Chrm5, Sgms1, Ola1, Dtd1, Enam, Klhl10, Rbbp6, Chac1, Or9s18, Zfp830, Aph1a, Wdr82, Klhl42, Yipf4, Lrrc14, Ssbp2, Mrpl19, Nr3c2,
Ccnb1, Ryk, Rev3l, B2m, Trim25, Cdc50c, Otub1, Nabp1, Smad5, Thumpd3, Or4c115, Mrps23, Dcakd, Gm5113, Mcee, Lrrc45, Ddx11, Rflna, Sirt7, Zfp599, Ttc39b, Arap1, Phykpl, Acad10, Eif3b,
Celf5, Scpep1, Cox20, Ranbp10, Tnpo1, Smr2l, Nhlrc3, Snrpd1, Muc19, Tpcn1, Vasp, Myd88, Mtnd6, Tuba1a, Ppp1r12b, Gabarap, Erp44, Nup58, Mvb12b, Bloc1s5, Ak8, Slc25a35, Or55b10, Lars1, Spart

Transcription factor: Rad51 (RAD51 recombinase)
